Set: myosin V binding
Species: Homo sapiens
Database: Harmonizome dataset GO Molecular Function Annotations 2023
Description: Interacting selectively and non-covalently with a class V myosin; myosin V is a dimeric molecule involved in intracellular transport. (Gene Ontology, GO_0031489)
Link: http://amigo.geneontology.org/amigo/term/GO:0031489
Set type: molecular function
Association: gene-molecular function associations from curated gene annotations
Measurement: association by literature curation

Genes (15):
- RAB3B (RAB3B, member RAS oncogene family)
- NPC1L1 (NPC1 like intracellular cholesterol transporter 1)
- RAB11B (RAB11B, member RAS oncogene family)
- RAB10 (RAB10, member RAS oncogene family)
- RAB14 (RAB14, member RAS oncogene family)
- RAB3C (RAB3C, member RAS oncogene family)
- RAB6B (RAB6B, member RAS oncogene family)
- RAB8A (RAB8A, member RAS oncogene family)
- RAB6A (RAB6A, member RAS oncogene family)
- RAB27B (RAB27B, member RAS oncogene family)
- RAB11A (RAB11A, member RAS oncogene family)
- RAB39B (RAB39B, member RAS oncogene family)
- RAB3D (RAB3D, member RAS oncogene family)
- RAB3A (RAB3A, member RAS oncogene family)
- RAB25 (RAB25, member RAS oncogene family)
